# lymphocyte aggregation

Organism: Gallus gallus
Source: Gene Ontology annotations
Aspect: biological process
Evidence codes: IEA electronic annotation

The adhesion of one lymphocyte to one or more other lymphocytes via adhesion molecules.

Genes annotated directly (1):
- JAM2 (junctional adhesion molecule 2): involved in, IEA

Further genes annotated to more specific terms (1):
- MSN (moesin)

Identifier: GO:0071593
Parent terms: is a leukocyte aggregation
Child terms with annotated genes: T cell aggregation (1)
